Relations of Homo sapiens PPP1R13B in MSigDB transcription factor motif sets, through Pathway Commons

PPP1R13B has its expression controlled by HNF4A; REL; RELA; TCF3; VSX1.